Organism: Mus musculus
Source: Mouse Genome Informatics, Mammalian Phenotype annotations of single-gene genotypes

Genes whose perturbation gives this phenotype (2):
- E2f1 (E2F transcription factor 1): E2f1<tm1Njd>/E2f1<tm1Njd> PMID:8653789
- Scrib (scribbled planar cell polarity): Scrib<tm1.2Phum>/Scrib<+> PMID:24276238

Further genes annotated to more specific terms (52):
Abraxas1 Abraxas2 Atad5 Becn1 Bin3 Bub1b Cdkn1b Cdkn2c Dna2 Dnai7 Dok1 Dok2 Dok3 Eaf2 Fen1 Gprc5a Gpx7 Hck Hic1 Ifng Kras Lmo7 Lzts1 Mad1l1 Mad2l1
Mcm4 Men1 Nbn Nf1 Nf2 Nudt1 Pcbp4 Plk3 Pold1 Ppp2r1a Prdm2 Prdx1 Prf1 Rassf5 Rint1 Robo1 Smg1 Sptbn1 Srpx Tgfbi Tnk1 Tpx2 Trim62 Trp53 Trp73
Xpa Xpc

Phenotype: increased lung non-small cell carcinoma incidence
greater than the expected number of a heterogeneous aggregate of at least three distinct histological types of lung cancer, occurring in a specific population in a given time period
Identifier: MP:0008716
Parent terms: is a increased lung carcinoma incidence
Child terms with annotated genes: increased lung adenocarcinoma incidence (54)
